UDP-glucuronate biosynthetic process
Sus scrofa, Gene Ontology annotations

The chemical reactions and pathways resulting in the formation of UDP-glucuronate, a substance composed of glucuronic acid in glycosidic linkage with uridine diphosphate.

Identifier: GO:0006065
Synonyms: UDP-glucuronate anabolism; UDP-glucuronate biosynthesis; UDP-glucuronate formation; UDP-glucuronate synthesis
Parent terms: is a nucleotide-sugar biosynthetic process; is a carboxylic acid biosynthetic process; is a UDP-glucuronate metabolic process
Aspect: biological process
Evidence codes: IEA electronic annotation

Genes annotated directly (1):
- UGDH (UDP-glucose 6-dehydrogenase): involved in, IEA
